Organism: Homo sapiens
Source: Enrichr library DisGeNET
Set type: genes associated with a disease
Resource: https://www.disgenet.org

Genes (13):
- ADRB2 (adrenoceptor beta 2)
- CDR3 (Cerebellar degeneration-related autoantigen-3)
- KLK6 (kallikrein related peptidase 6)
- KLK8 (kallikrein related peptidase 8)
- MBP (myelin basic protein)
- OPRM1 (opioid receptor mu 1)
- PLAAT4 (phospholipase A and acyltransferase 4)
- RIGI (RNA sensor RIG-I)
- ROBO3 (roundabout guidance receptor 3)
- STING1 (stimulator of interferon response cGAMP interactor 1)
- UHRF1 (ubiquitin like with PHD and ring finger domains 1)
- VCAM1 (vascular cell adhesion molecule 1)
- VEGFA (vascular endothelial growth factor A)

Gene set: Viral Encephalitis
